GO term: single-stranded RNA binding
Species: Homo sapiens
Database: Gene Ontology annotations
Description: Binding to single-stranded RNA.
Identifier: GO:0003727
Synonyms: ssRNA binding
Parent terms: is a RNA binding
Child terms with annotated genes: steroid receptor RNA activator RNA binding (2); poly-pyrimidine tract binding (22); RNA strand annealing activity (3); poly-purine tract binding (31)
Aspect: molecular function
Evidence codes: IBA biological aspect of ancestor; IC inferred by curator; IDA direct assay; IEA electronic annotation; IMP mutant phenotype; IPI physical interaction; ISS sequence or structural similarity; NAS non-traceable author statement

Genes annotated directly (30):
- A1CF (APOBEC1 complementation factor): enables, IDA PMID:11871661
- AGO1 (argonaute RISC component 1): enables, IDA PMID:19966796; IBA; IEA
- AGO2 (argonaute RISC catalytic component 2): enables, IDA PMID:19966796; IBA; IEA
- AGO3 (argonaute RISC catalytic component 3): enables, IDA PMID:19966796; IBA; IEA
- AGO4 (argonaute RISC component 4): enables, IDA PMID:19966796; IBA; IEA
- AQR (aquarius intron-binding spliceosomal factor): enables, IDA PMID:25599396
- DDX11 (DEAD/H-box helicase 11): enables, IDA PMID:27477908
- DDX60 (DExD/H-box helicase 60): enables, IDA PMID:21791617; IBA
- DHX58 (DExH-box helicase 58): enables, IDA PMID:18411269; IBA
- DHX9 (DExH-box helicase 9): enables, IDA PMID:10198287; IDA PMID:9111062
- ENDOV (endonuclease V): enables, IDA PMID:23912683; IDA PMID:23912718; IBA
- HNRNPA1 (heterogeneous nuclear ribonucleoprotein A1): enables, IC PMID:8521471
- HNRNPF (heterogeneous nuclear ribonucleoprotein F): enables, IDA PMID:20526337
- HNRNPU (heterogeneous nuclear ribonucleoprotein U): enables, IDA PMID:1628625; IDA PMID:8068679
- IFIH1 (interferon induced with helicase C domain 1): enables, IDA PMID:19656871; IBA
- IFIT5 (interferon induced protein with tetratricopeptide repeats 5): enables, IDA PMID:23334420; IDA PMID:23774268; IDA PMID:25092312
- IGHMBP2 (immunoglobulin mu DNA binding protein 2): enables, IDA PMID:22965130
- JMJD6 (jumonji domain containing 6, arginine demethylase and lysine hydroxylase): enables, IDA PMID:20679243; IDA PMID:29176719
- L1RE1: enables, IDA PMID:19139409
- LACTB2 (lactamase beta 2): enables, IDA PMID:26826708; IBA
- LONP1 (lon peptidase 1, mitochondrial): enables, IDA PMID:14739292
- MIR181C (microRNA 181c): enables, IDA (has input RNAcentral:URS0000D6218A_9606; occurs in synovial cell) PMID:28379604
- MIR9-1 (microRNA 9-1): enables, IDA (has input RNAcentral:URS0000D6230B_9606) PMID:23985560
- RIGI (RNA sensor RIG-I): enables, IMP PMID:19211564; IBA; IEA
- SNRPC (small nuclear ribonucleoprotein polypeptide C): enables, IDA PMID:8798632
- STRBP (spermatid perinuclear RNA binding protein): enables, IBA; IEA
- TLR7 (toll like receptor 7): enables, IMP PMID:35477763; ISS; IEA
- TLR8 (toll like receptor 8): enables, IDA PMID:14976262; IDA PMID:24942581
- TSN (translin): enables, IDA PMID:21552258
- TSNAX (translin associated factor X): enables, IDA PMID:21552258

Genes annotated directly: enables, IEA (9):
- MSI1 (musashi RNA binding protein 1)
- DLX2 (distal-less homeobox 2)
- PIWIL1 (piwi like RNA-mediated gene silencing 1)
- CBX6 (chromobox 6)
- MSI2 (musashi RNA binding protein 2)
- CBX8 (chromobox 8)
- CBX4 (chromobox 4)
- HMGB1 (high mobility group box 1)
- LSM14A (LSM14A mRNA processing body assembly factor)

Genes annotated directly: enables, IBA (9):
CNBP DDX60L EXOSC10 ILF3 RBM11 RBM7 ZCCHC13 ZFR ZFR2

Complexes and other annotated entities (7):
- ALYREF (Aly/REF export factor): enables, IDA PMID:37020021
- DNA-directed RNA polymerase II complex: enables, IDA PMID:9852112
- DNA-directed RNA polymerase II complex, Pol II(G) variant: enables, IPI PMID:30190596
- DNA-directed RNA polymerase III complex, POLR3G variant: enables, IDA PMID:33558764
- Exon junction core complex, MAGOH variant: enables, IPI PMID:16931718
- PSAP splicing-associated complex: enables, NAS PMID:29934576
- TDRD3-TOP3B type IA topoisomerase complex: enables, NAS PMID:23912945

Further genes annotated to more specific terms (39):
PATL1 RBMS1 ZC3H14 PTBP1 PABPC4L ATXN1 KHDRBS2 PABPN1L PABPN1 MCRS1 PNPT1 U2AF2 FMR1 PABPC1L PAN3 HNRNPC PABPC5 DDX3X HNRNPH1 KHDRBS1 PUS1 PABPC1L2A PABPC4 PABPC1 EIF4A3
DAZAP1 FXR1 HNRNPDL LARP4 TIA1 ELAVL4 SRA1 SSB PABPC3 RBMS2 RBMS3 PPIE DIS3L2 DDX1
